Organism: Homo sapiens
Source: Probes & Drugs

Targets (35):
- ALDH1A1 (aldehyde dehydrogenase 1 family member A1): biochemical pActivity 5.15
- ALOX12 (arachidonate 12-lipoxygenase, 12S type): biochemical pActivity 4.85
- ALOX15 (arachidonate 15-lipoxygenase): biochemical pActivity 5.5
- BLM (BLM RecQ like helicase): biochemical pActivity 4.65
- CHRM1 (cholinergic receptor muscarinic 1): biochemical pActivity 4.7
- CYP1A2 (cytochrome P450 family 1 subfamily A member 2): biochemical pActivity 6.3
- CYP2C19 (cytochrome P450 family 2 subfamily C member 19): biochemical pActivity 4.9
- CYP2D6 (cytochrome P450 family 2 subfamily D member 6 (gene/pseudogene)): biochemical pActivity 4.4
- CYP3A4 (cytochrome P450 family 3 subfamily A member 4): biochemical pActivity 4.8
- EGFR (epidermal growth factor receptor): biochemical pActivity 5.9; cellular pActivity 6.16
- ERBB2 (erb-b2 receptor tyrosine kinase 2): biochemical pActivity 4.38
- F2 (coagulation factor II, thrombin): biochemical pActivity 4.17
- FBXO3 (F-box protein 3): biochemical pActivity 4.6
- FTL (ferritin light chain): biochemical pActivity 4.9
- GMNN (geminin DNA replication inhibitor): biochemical pActivity 4.9
- GRIN1 (glutamate ionotropic receptor NMDA type subunit 1): biochemical pActivity 4.05
- GRIN2B (glutamate ionotropic receptor NMDA type subunit 2B): biochemical pActivity 4.05
- HIF1A (hypoxia inducible factor 1 subunit alpha): biochemical pActivity 5.0
- HPGD (15-hydroxyprostaglandin dehydrogenase): biochemical pActivity 4.4
- HSD17B10 (hydroxysteroid 17-beta dehydrogenase 10): biochemical pActivity 4.5
- KDM4E (lysine demethylase 4E): biochemical pActivity 4.9
- KMT2A (lysine methyltransferase 2A): biochemical pActivity 4.78
- LEF: biochemical pActivity 4.6
- LMNA (lamin A/C): biochemical pActivity 5.1
- MAPK1 (mitogen-activated protein kinase 1): biochemical pActivity 4.6
- MAPT (microtubule associated protein tau): biochemical pActivity 4.85
- MEN1 (menin 1): biochemical pActivity 4.78
- NFKB1 (nuclear factor kappa B subunit 1): biochemical pActivity 6.0
- PHKA2 (phosphorylase kinase regulatory subunit alpha 2): biochemical pActivity 4.6
- PKM (pyruvate kinase M1/2): biochemical pActivity 4.6
- PMP22 (peripheral myelin protein 22): biochemical pActivity 4.32
- PSMD14 (proteasome 26S subunit, non-ATPase 14): biochemical pActivity 5.89
- RORC (RAR related orphan receptor C): biochemical pActivity 4.6
- SMN1 (survival of motor neuron 1, telomeric): biochemical pActivity 4.65
- TP53 (tumor protein p53): biochemical pActivity 4.95

Compound: TYRPHOSTIN B48
